# sphingosine-1-phosphate receptor signaling pathway

Organism: Homo sapiens
Source: Gene Ontology annotations
Aspect: biological process
Evidence codes: IBA biological aspect of ancestor; IDA direct assay; IEA electronic annotation; IMP mutant phenotype; ISS sequence or structural similarity

A G protein-coupled receptor signaling pathway initiated by sphingosine-1-phosphate binding to its receptor on the surface of a cell, and ending with the regulation of a downstream cellular process, e.g. transcription.

Genes annotated directly (10):
- S1PR4 (sphingosine-1-phosphate receptor 4): involved in, IDA PMID:10679247
- PIK3CB (phosphatidylinositol-4,5-bisphosphate 3-kinase catalytic subunit beta): involved in, IMP (part of positive regulation of endothelial cell migration; occurs in endothelial cell of umbilical vein) PMID:18558630; IEA
- RAC1 (Rac family small GTPase 1): involved in, IMP (occurs in endothelial cell of umbilical vein; part of positive regulation of endothelial cell migration) PMID:18558630
- S1PR1 (sphingosine-1-phosphate receptor 1): involved in, IDA PMID:22344443; IBA; IEA
- MFSD2B (MFSD2 lysolipid transporter B, sphingolipid): involved in, ISS
- EZR (ezrin): involved in, IMP PMID:23106337
- SPNS2 (SPNS lysolipid transporter 2, sphingosine-1-phosphate): involved in, ISS; IBA
- S1PR2 (sphingosine-1-phosphate receptor 2): involved in, IMP PMID:23106337; IBA; IEA
- PIK3CG (phosphatidylinositol-4,5-bisphosphate 3-kinase catalytic subunit gamma): involved in, IMP (part of positive regulation of endothelial cell migration; occurs in endothelial cell of umbilical vein) PMID:18558630; IEA
- AKT1 (AKT serine/threonine kinase 1): involved in, IMP (occurs in endothelial cell of umbilical vein; part of positive regulation of endothelial cell migration) PMID:18558630

Genes annotated directly: involved in, IEA (7):
GPR3, SPHK1, S1PR5, GPR6, S1PR3, GPR12, SPHK2

Identifier: GO:0003376
Synonyms: S1P receptor signaling pathway; S1P-activated G-protein coupled receptor signaling pathway; S1P-activated GPCR signaling pathway; S1P-stimulated signal transduction pathway
Parent terms: is a G protein-coupled receptor signaling pathway; is a sphingolipid mediated signaling pathway
